Organism: Homo sapiens
Source: Enrichr library Reactome 2022
Set type: genes taking part in a curated pathway
Resource: https://reactome.org/download-data

Genes (181):
ACTR10 ACTR1A AGPAT3 AKR1B10 ALPP ARCN1 ARF3 ARF4 ARF5 ARFGAP1 ARFGAP2 ARFGAP3 ARFIP2 ARFRP1 BET1L BICD1 BICD2 BNIP1 CAPZA1 CAPZA2 CAPZA3 CAPZB CENPE COG1 COG2
COG3 COG4 COG5 COG6 COG7 COG8 COPA COPB1 COPB2 COPE COPG1 COPG2 COPZ1 COPZ2 CUX1 CYTH1 CYTH2 CYTH3 CYTH4 DCTN1 DCTN2 DCTN3 DCTN4 DCTN5 DCTN6
DYNC1H1 DYNC1I1 DYNC1I2 DYNC1LI1 DYNC1LI2 DYNLL1 DYNLL2 GALNT1 GALNT2 GCC1 GCC2 GOLGA1 GOLGA4 GOLGA8B GOLIM4 GOSR1 GOSR2 IGF2R KDELR1 KDELR2 KDELR3 KIF11 KIF12 KIF13B KIF15
KIF16B KIF18A KIF18B KIF19 KIF1A KIF1B KIF1C KIF20A KIF20B KIF21A KIF21B KIF22 KIF23 KIF25 KIF26A KIF26B KIF27 KIF2A KIF2B KIF2C KIF3A KIF3B KIF3C KIF4A KIF4B
KIF5A KIF5B KIF5C KIF6 KIF9 KIFAP3 KIFC1 KIFC2 KLC1 KLC3 KLC4 M6PR MAN1A1 MAN1A2 MAN1C1 MAN2A1 MAN2A2 NAA30 NAA35 NAA38 NAPG NAPSA NBAS NSF PAFAH1B1
PAFAH1B2 PAFAH1B3 PLA2G4A PLA2G6 PLIN3 PTGES2 RAB18 RAB1A RAB1B RAB30 RAB33B RAB36 RAB39A RAB3GAP1 RAB3GAP2 RAB41 RAB43 RAB6A RAB6B RAB9A RAB9B RABEPK RACGAP1 RGPD1 RHOBTB3
RIC1 RINT1 SCOC SEC22B SNAP29 STX10 STX16 STX18 STX5 STX6 SURF4 SYS1 TGOLN2 TMED2 TMED3 TMED7 TMED9 TMF1 TRIP11 UBE2Z USP6NL VAMP3 VAMP4 VPS45 VPS51
VPS52 VPS53 VPS54 VTI1A YKT6 ZW10

Gene set: Intra-Golgi And Retrograde Golgi-to-ER Traffic R-HSA-6811442
